# Triglyceride biosynthesis

Organism: Homo sapiens
Source: Harmonizome dataset Reactome Pathways 2024
Set type: pathway
Association: protein-pathway associations from curated pathways
Measurement: association by literature curation

Genes (14):
- LPIN2 (lipin 2)
- DGAT2 (diacylglycerol O-acyltransferase 2)
- LPIN3 (lipin 3)
- MOGAT1 (monoacylglycerol O-acyltransferase 1)
- MOGAT3 (monoacylglycerol O-acyltransferase 3)
- GK3 (glycerol kinase 3)
- AGMO (alkylglycerol monooxygenase)
- GK2 (glycerol kinase 2)
- GPAM (glycerol-3-phosphate acyltransferase, mitochondrial)
- LPIN1 (lipin 1)
- DGAT1 (diacylglycerol O-acyltransferase 1)
- GK (glycerol kinase)
- MOGAT2 (monoacylglycerol O-acyltransferase 2)
- GPAT2 (glycerol-3-phosphate acyltransferase 2, mitochondrial)

Link: https://reactome.org/PathwayBrowser/#/R-HSA-75109
